ZNF316 (zinc finger protein 316)
Homo sapiens, ChEA3 tissue library, other lower GI

Content: genes co-expressed with the factor in samples of this tissue

Co-expressed genes (300):
MAZ, RAB1B, PCBP1, MTA1, NOP53, RP11-274B21.2, PPP1R9B, GTF2IP13, WDTC1, ZSWIM8, OS9, CROCC, ILK, FBXL19, ARHGEF25, DGCR8, ARL6IP4, THBS3, RP11-407P15.1, AMPD2, SLC4A2, VPS52, GRAMD1A, D2HGDH, PXN,
RNF126, NEURL4, ZNF205, VPS51, PINK1, NAA60, E2F4, TDH, SH3BP1, RCC1L, C6orf47, EML3, RP11-206L10.2, EDC4, RNF166, GFER, SUN2, SGSM2, ZBED1, RPS6KB2, HAUS5, GPR55, VASH1, MDC1, BET1L,
POMT1, POLDIP2, AP000347.4, GPR162, PLEKHO1, LMOD1, KRT8P3, ARIH2, SPNS1, PRPF31, KCTD11, TEPSIN, JMJD8, MAN2A2, UNC45A, LZTS2, LGALS9, SLC37A4, AP1G2, RP11-52B19.10, VPS9D1, WDR24, ABHD16A, ATXN7L3, HGS,
BEND3P3, TSPEAR, H1-10, ABHD17A, CFAP410, KLC2, ZNF629, LYPD8, MPRIP, METTL17, CLCN7, RP11-949J7.8, PRR13, RP11-686G8.1, BAHD1, RPL13P6, NUMA1, TINCR, FAM157A, SKOR1, FBH1, CDK5R2, RUSC1, ZNF710, CAPN5,
HLA-K, TNK2, FKBP4, AKT1, SMIM2, TPCN2, SSPOP, RP11-274B21.12, MC1R, RP11-1036E20.7, TRIM56, CHFR, RP11-307N16.6, PCBP2, CICP4, VPS11, RP11-182J1.14, DEXI, TMEM94, PPP1R12C, TRGV2, RITA1, C3orf86P, PRRT2, SAPCD1,
PHKG2, FOXC2, RASA4B, LBX2, FIGNL2, CDX1, RHOBTB2, CADM3, MED15, LMNTD2, SULT1A1, AC240274.1, RP11-96C23.11, ALDH3B1, AK1, JRK, NKX2-2, SLX1A, RP1-228P16.7, PDPK1, GFOD3P, CAMTA2, NUCB1, WFIKKN2, CCDC183,
IFITM4P, COQ9, PICK1, CCNQ, RP11-425L10.1, SMIM10L2B, TEX14BP, RP11-763B22.3, FURIN, CYP4F24P, DENND2B, HELZ2, RPS21P1, KCNQ1, CAPN15, RP13-726E6.2, OVOL1, TSPAN33, TUBA1C, SLC68A1, CPSF1, RPS9P1, DUS2, PTMAP2, BPHL,
HEXA, CTD-2575K13.6, GIGYF1, PRMT2IP, RP11-106M3.2, ADCY6, SIGLEC17P, PVALEF, FOXK2, SERTAD4BP, OR2AT1P, MAPKBP1, STAC3, SPDYE15, SULT1A2, WDR81, MOV10, PRR12, PPP2R2D, HNRNPCP2, RP4-614O4.11, ATG101, PIK3R6, MSH5-SAPCD1, TRPM5,
TMEM191B, SUV39H1, TEN1, TRIOBP, RP11-250H24.2, NPEPL1, TMEM98, ZNF598, KCNIP2, ACAA1, RP1-302G2.5, ACSM5, ZBTB45P2, TAF1C, RP11-384K6.6, C20orf204, RAB44, DBH, ASS1P1, AC213203.1, CSPG4P13, SPNS3, TRABD2B, GREP1, IL9R,
SPDYE18, AC243587.1, HMGN2P5, AP003419.11, SPDYE2B, FOXD3, REXO1, NCK2, OPLAH, PDXDC1, AC005041.11, RP11-697N18.3, CALML3, RP11-274B21.13, IGHE, CUL9, RPL23AP74, CICP16, STRIP1, RP3-465N24.5, RNF2P1, MALL, DNMT3L, MYH2, RP11-454P7.3,
AC005779.2, HNRNPA1P33, ZFP41, PFN1P4, FBP2, CCL27, RPSAP9, SULT1A3, ISL2, NUTM2A, CDRT15P1, CHRM1, RP11-364L4.1, NUP210P3, RP11-17M15.2, SVIL2P, TRAF7, RP11-231C14.6, IDSP1, CPSF1P1, RP11-723O4.3, RPL12P14, UBE2L3, RP11-141C7.2, FAM27B,
TLX1, AP1B1, PFN1P8, PODN, SYNJ2BP-COX16, AC073464.7, FAM53C, RAB43, XKR7, ACR, PFN1P9, RFPL2, SDHAP1, ALX3, FAM238B, MYADML2, KRT89P, NBPF4, MYH1, LMAN1L, ANTXRL, PSPC1P1, FAM151A, CYP4F23P, CYP4F25P
